# tropicamide

Organism: Homo sapiens
Source: DSigDB
Evidence: PubChem bioassay activity

Targets (5):
- ABCB1 (ATP binding cassette subfamily B member 1)
- CHRM1 (cholinergic receptor muscarinic 1)
- CHRM4 (cholinergic receptor muscarinic 4)
- CYP19A1 (cytochrome P450 family 19 subfamily A member 1): Potency 29.8493 uM
- CHRM5 (cholinergic receptor muscarinic 5)
